# CAGUUAC

Organism: Rattus norvegicus
Source: miEAA, miRBase Seed family mature

microRNAs (1):
- rno-miR-935
